Organism: Homo sapiens
Source: miEAA, miRTarBase mature

microRNAs (25):
hsa-miR-1252-3p, hsa-miR-1303, hsa-miR-1322, hsa-miR-22-3p, hsa-miR-3646, hsa-miR-411-5p, hsa-miR-4300, hsa-miR-4312, hsa-miR-4323, hsa-miR-4633-3p, hsa-miR-4781-3p, hsa-miR-483-5p, hsa-miR-532-5p, hsa-miR-5587-5p, hsa-miR-5591-5p, hsa-miR-610, hsa-miR-6500-5p, hsa-miR-6726-5p, hsa-miR-6801-5p, hsa-miR-6817-3p, hsa-miR-6832-5p, hsa-miR-6873-3p, hsa-miR-6895-3p, hsa-miR-7110-3p, hsa-miR-920

microRNA set: ZNF662
